# actin cortical patch localization

Organism: Xenopus tropicalis
Source: Gene Ontology annotations
Aspect: biological process
Evidence codes: IBA biological aspect of ancestor; IEA electronic annotation

Any process in which actin cortical patches are transported to, or maintained in, a specific location. An actin cortical patch is a discrete actin-containing structure found just beneath the plasma membrane in fungal cells.

Genes annotated directly (1):
- bin3 (bridging integrator 3): acts upstream of or within, IEA | involved in, IBA

Identifier: GO:0051666
Synonyms: actin cortical patch localisation; establishment and maintenance of actin cortical patch localization
Parent terms: is a cellular localization
